Organism: Caenorhabditis elegans
Source: WormEnrichr library Coexpression Predicted GO Molecular Function 2018
Set type: genes predicted for the term from their co-expression with genes already linked to it

Genes (42):
brc-1 him-1 plp-1 mdt-20 lin-54 ubc-16 csk-1 tsen-34 aap-1 ani-1 scc-1 C49H3.4 ubh-2 chk-1 let-49 ced-9 pot-1 dscc-1 scc-3 taf-2 sir-2.4 tsen-54 lsy-22 hmp-2 ssup-72
cic-1 josd-1 cfim-1 ced-4 F45G2.9 nmat-2 clk-2 fsn-1 pig-1 elof-1 mals-1 jmjd-2 mafr-1 mxl-1 tbck-1 sup-17 mdt-8

Set: Rab guanyl-nucleotide exchange factor activity (GO:0017112)
